Organism: Caenorhabditis elegans
Source: WormBase phenotype annotations

Genes whose perturbation gives this phenotype (6):
- C08A9.3 (SID1 transmembrane family member 1): (allele) WBPaper00040519
- mev-1 (Succinate dehydrogenase cytochrome b560 subunit, mitochondrial): (allele) WBPaper00040519
- mtl-2 (Metallothionein-2): (allele) WBPaper00040519
- pcs-1 (Glutathione gamma-glutamylcysteinyltransferase): (allele) WBPaper00040519
- sod-3 (Superoxide dismutase): (allele) WBPaper00040519
- T08G5.1 (Titin): (allele) WBPaper00040519

Phenotype: growth inhibition response to chemical
Animals do not grow fast or the quality of growth is decreased when exposed to a specific chemical compound when compared to control animals.
Identifier: WBPhenotype:0002125
Parent terms: is a chemical response variant
